microRNA set: pre-mRNA 5'-splice site binding (GO:0030627)
Species: Homo sapiens
Database: miEAA, GO Annotations indirect mature

microRNAs (9):
- hsa-let-7a-5p
- hsa-let-7f-5p
- hsa-miR-16-5p
- hsa-miR-21-5p
- hsa-miR-23b-3p
- hsa-miR-26b-5p
- hsa-miR-296-3p
- hsa-miR-877-3p
- hsa-miR-98-5p
